# ocular tuberculosis

Organism: Homo sapiens
Source: Alliance of Genome Resources disease annotations
Evidence codes: IEP expression pattern

A tuberculosis that is located in some eye, has material basis in Mycobacterium tuberculosis, and has symptom inflamed eyes.

Associated genes (1):
- IL10 (interleukin 10): marker, IEP PMID:22583692

Identifier: DOID:0070344
Synonyms: ocular tuberculoses
Parent terms: is a tuberculosis; is a Bacterial Eye Infections
